# nuclear pore cytoplasmic filaments (GO:0044614)

Organism: Homo sapiens
Source: miEAA, GO Annotations indirect mature

microRNAs (108):
hsa-let-7a-5p, hsa-let-7e-5p, hsa-let-7g-5p, hsa-miR-106b-3p, hsa-miR-106b-5p, hsa-miR-1184, hsa-miR-1200, hsa-miR-1205, hsa-miR-1226-3p, hsa-miR-122b-3p, hsa-miR-125b-5p, hsa-miR-1260a, hsa-miR-1260b, hsa-miR-1279, hsa-miR-129-1-3p, hsa-miR-129-2-3p, hsa-miR-130b-3p, hsa-miR-1470, hsa-miR-149-5p, hsa-miR-153-5p, hsa-miR-16-5p, hsa-miR-17-3p, hsa-miR-17-5p, hsa-miR-186-5p, hsa-miR-188-3p,
hsa-miR-18a-3p, hsa-miR-18b-3p, hsa-miR-204-3p, hsa-miR-20a-5p, hsa-miR-20b-5p, hsa-miR-21-3p, hsa-miR-216b-5p, hsa-miR-3074-5p, hsa-miR-30a-3p, hsa-miR-3124-3p, hsa-miR-3136-5p, hsa-miR-3140-5p, hsa-miR-3156-3p, hsa-miR-3158-5p, hsa-miR-3187-3p, hsa-miR-3192-5p, hsa-miR-326, hsa-miR-330-5p, hsa-miR-33a-5p, hsa-miR-34a-5p, hsa-miR-3651, hsa-miR-378a-5p, hsa-miR-3934-5p, hsa-miR-3973, hsa-miR-421,
hsa-miR-423-3p, hsa-miR-4300, hsa-miR-4311, hsa-miR-4314, hsa-miR-4324, hsa-miR-4439, hsa-miR-4501, hsa-miR-4504, hsa-miR-4529-5p, hsa-miR-4646-5p, hsa-miR-4667-3p, hsa-miR-4687-5p, hsa-miR-4717-3p, hsa-miR-4722-3p, hsa-miR-4726-3p, hsa-miR-4769-3p, hsa-miR-5003-5p, hsa-miR-514a-5p, hsa-miR-519d-3p, hsa-miR-520g-3p, hsa-miR-520h, hsa-miR-539-5p, hsa-miR-542-3p, hsa-miR-548u, hsa-miR-551b-5p,
hsa-miR-5591-3p, hsa-miR-5591-5p, hsa-miR-6090, hsa-miR-619-5p, hsa-miR-642a-3p, hsa-miR-642b-3p, hsa-miR-644a, hsa-miR-6506-5p, hsa-miR-6507-3p, hsa-miR-6511b-5p, hsa-miR-6514-3p, hsa-miR-652-3p, hsa-miR-663b, hsa-miR-6726-5p, hsa-miR-6727-3p, hsa-miR-6779-3p, hsa-miR-6795-3p, hsa-miR-6811-5p, hsa-miR-6817-5p, hsa-miR-6826-3p, hsa-miR-6827-5p, hsa-miR-6887-3p, hsa-miR-6894-3p, hsa-miR-708-5p, hsa-miR-7108-5p,
hsa-miR-7152-5p, hsa-miR-7161-5p, hsa-miR-8087, hsa-miR-920, hsa-miR-92a-3p, hsa-miR-93-5p, hsa-miR-943, hsa-miR-98-5p
